microRNA set: long-chain-fatty-acyl-CoA reductase activity (GO:0050062)
Species: Homo sapiens
Database: miEAA, GO Annotations indirect mature

microRNAs (124):
hsa-miR-5186 hsa-miR-29a-5p hsa-miR-7106-5p hsa-miR-5010-3p hsa-miR-381-3p hsa-miR-6512-3p hsa-miR-3714 hsa-miR-4698 hsa-miR-3680-3p hsa-miR-6827-3p hsa-miR-6851-5p hsa-miR-8063 hsa-miR-30a-3p hsa-miR-509-3-5p hsa-miR-6880-5p hsa-miR-5698 hsa-miR-7108-5p hsa-miR-222-5p hsa-miR-6134 hsa-miR-616-5p hsa-miR-1915-3p hsa-miR-7977 hsa-miR-887-5p hsa-miR-7705 hsa-miR-527
hsa-miR-6741-3p hsa-miR-4418 hsa-miR-936 hsa-miR-6849-3p hsa-miR-1227-3p hsa-miR-4474-3p hsa-miR-6499-3p hsa-miR-30b-3p hsa-miR-103b hsa-miR-518a-5p hsa-miR-1288-5p hsa-miR-874-3p hsa-miR-4684-5p hsa-miR-6785-5p hsa-miR-3163 hsa-miR-6788-5p hsa-miR-494-3p hsa-miR-1910-3p hsa-miR-1273h-5p hsa-miR-508-5p hsa-miR-766-3p hsa-miR-367-5p hsa-miR-4252 hsa-miR-6811-5p hsa-miR-6779-5p
hsa-miR-6501-3p hsa-miR-24-3p hsa-miR-3160-3p hsa-miR-4537 hsa-miR-6511a-5p hsa-miR-3689a-3p hsa-miR-1307-3p hsa-miR-744-3p hsa-miR-4726-3p hsa-miR-1267 hsa-miR-6771-3p hsa-miR-450b-5p hsa-miR-509-5p hsa-miR-3689b-3p hsa-miR-6720-5p hsa-miR-4494 hsa-miR-4284 hsa-miR-30d-3p hsa-miR-2113 hsa-miR-4771 hsa-miR-149-3p hsa-miR-373-5p hsa-miR-6840-3p hsa-miR-3689d hsa-miR-6516-5p
hsa-miR-3614-5p hsa-miR-1304-3p hsa-miR-548an hsa-miR-382-3p hsa-miR-6807-5p hsa-miR-542-3p hsa-miR-548aw hsa-miR-598-5p hsa-miR-1247-3p hsa-miR-4772-3p hsa-miR-455-3p hsa-miR-30c-1-3p hsa-miR-557 hsa-miR-205-3p hsa-miR-1972 hsa-miR-371b-5p hsa-miR-7703 hsa-miR-142-3p hsa-miR-6883-5p hsa-miR-6501-5p hsa-miR-6764-5p hsa-miR-510-3p hsa-miR-30e-3p hsa-miR-4280 hsa-miR-3129-5p
hsa-miR-1205 hsa-miR-633 hsa-miR-4728-5p hsa-miR-129-5p hsa-miR-199a-3p hsa-miR-199b-3p hsa-miR-4638-5p hsa-miR-507 hsa-miR-6780a-5p hsa-miR-383-3p hsa-miR-5692a hsa-miR-155-5p hsa-miR-191-5p hsa-miR-340-3p hsa-miR-7847-3p hsa-miR-4466 hsa-miR-4793-3p hsa-miR-4423-5p hsa-miR-548c-3p hsa-miR-3689c hsa-miR-675-5p hsa-miR-6799-5p hsa-miR-30c-2-3p hsa-miR-6511b-5p
